Organism: Mus musculus
Source: Rat Genome Database disease ontology annotations
Evidence codes: IAGP association of genotype and phenotype; ISO sequence orthology

Genes annotated directly (5):
- Egf (epidermal growth factor): ISO PMID:24119107
- Hnrnpa1 (heterogeneous nuclear ribonucleoprotein A1): ISO from CTD; ISO from ClinVar PMID:23455423
- Hnrnpa2b1 (heterogeneous nuclear ribonucleoprotein A2/B1): ISO from CTD; ISO PMID:23455423
- Tnf (tumor necrosis factor): ISO PMID:24119107
- Vcp (valosin containing protein): IAGP from MouseDO; ISO from ClinVar PMID:15034582; ISO from CTD PMID:25884947

Further genes annotated to more specific terms (1):
Anxa11

Disease: inclusion body myopathy with Paget disease of bone and frontotemporal dementia
A syndrome that is characterized by progressive proximal muscle weakness, steolytic bone lesions consistent with Paget disease, and frontotemporal dementia and has material basis in mutation in the valosin containing protein.
Identifier: DOID:0050881
Synonyms: IBMPFD; INCLUSION BODY MYOPATHY WITH EARLY-ONSET PAGET DISEASE AND FRONTOTEMPORAL DEMENTIA; inclusion body myopathy with early-onset Paget disease of bone and-or frontotemporal dementia; inclusion body myopathy with Paget's disease of bone and frontotemporal dementia; Inclusion Body Myopathy with Paget Disease of Bone and-or Frontotemporal Dementia; Lower Motor Neuron Degeneration With Paget-Like Bone Disease
Parent terms: is a limb-girdle muscular dystrophy; is a syndrome; is a inclusion body myositis; is a Paget disease of bone; is a frontotemporal dementia
Child terms with annotated genes: inclusion body myopathy and brain white matter abnormalities (1); inclusion body myopathy with early-onset Paget disease of bone with or without frontotemporal dementia 2 (1); inclusion body myopathy with early-onset Paget disease of bone with or without frontotemporal dementia 1 (1); inclusion body myopathy with early-onset Paget disease of bone with or without frontotemporal dementia 3 (1)
